Enlarged cerebellum
Homo sapiens, Human Phenotype Ontology gene annotations

An abnormally increased size of the cerebellum compared to other brain structures.

Identifier: HP:0012081
Parent terms: is a Abnormal cerebellum morphology

Genes with this phenotype in their diseases (7):
- PDCD6IP (programmed cell death 6 interacting protein): microcephaly 29, primary, autosomal recessive (OMIM:620047, 1/2)
- PTEN (phosphatase and tensin homolog): Lhermitte-Duclos disease (ORPHA:65285, very frequent)
- HRAS (HRas proto-oncogene, GTPase): Costello syndrome (OMIM:218040)
- ZEB2 (zinc finger E-box binding homeobox 2): Mowat-Wilson syndrome due to monosomy 2q22 (ORPHA:261537, very rare); Mowat-Wilson syndrome due to a ZEB2 point mutation (ORPHA:261552, very rare)
- BICRA (BRD4 interacting chromatin remodeling complex associated protein): Coffin-Siris syndrome 12 (OMIM:619325, 1/12)
- KDM1A (lysine demethylase 1A): Palatal anomalies-widely spaced teeth-facial dysmorphism-developmental delay syndrome (ORPHA:477993, occasional)
- FGFR3 (fibroblast growth factor receptor 3): Severe achondroplasia-developmental delay-acanthosis nigricans syndrome (ORPHA:85165, very frequent)
